Organism: Homo sapiens
Source: Probes & Drugs

Targets (4):
- PIK3CA (phosphatidylinositol-4,5-bisphosphate 3-kinase catalytic subunit alpha): biochemical pActivity 6.49
- CCNT1 (cyclin T1): biochemical pActivity 5.93
- FLT3 (fms related receptor tyrosine kinase 3): biochemical pActivity 8.92
- CDK9 (cyclin dependent kinase 9): biochemical pActivity 5.93

Compound: PD083042
